nucleobase-containing compound kinase activity
Saccharomyces cerevisiae S288C, Gene Ontology annotations

Catalysis of the transfer of a phosphate group, usually from ATP or GTP, to a nucleobase, nucleoside, nucleotide or polynucleotide substrate.

Identifier: GO:0019205
Parent terms: is a kinase activity
Child terms with annotated genes: nucleoside diphosphate kinase activity (2); nucleoside kinase activity (3); nucleoside triphosphate adenylate kinase activity (1); deoxynucleoside phosphate kinase activity, ATP as phosphate donor (1); nucleoside monophosphate kinase activity (7); polynucleotide 5'-hydroxyl-kinase activity (4)
Aspect: molecular function
Evidence codes: IEA electronic annotation

Genes annotated directly (3):
- ADK1 (adenylate kinase ADK1): enables, IEA
- ADK2 (adenylate kinase ADK2): enables, IEA
- URA6 (bifunctional uridylate/adenylate kinase): enables, IEA

Further genes annotated to more specific terms (13):
TRL1, CLP1, CDC8, GUK1, MRE11, YNK1, FAP7, TPP1, URK1, GRC3, ADO1, RAD50, DAS2
